Gene list: Krukenberg Tumor
Species: Homo sapiens
Database: Harmonizome dataset DisGeNET Gene-Disease Associations
Link: https://www.disgenet.org/browser/0/1/0/C0022790
Set type: disease
Association: gene-disease associations curated from genetic association studies
Measurement: genetic association by data aggregation from genome-wide association and other genetic association studies

Genes (15):
ALK ATN1 BRCA1 CD274 CEACAM3 CEACAM5 CEACAM7 CXCL12 CXCR4 FHIT PELP1 PGP PSG2 SPINT2 TP53
